Organism: Gallus gallus
Source: miEAA, miRBase Seed family mature

microRNAs (1):
- gga-miR-6551-3p

microRNA set: GGCUGUG
